Organism: Xenopus laevis
Source: Gene Ontology annotations
Aspect: biological process
Evidence codes: IEA electronic annotation

Genes annotated directly: acts upstream of or within, IEA (5):
gabbr1.L, gabbr1.S, gabra2.L, gabra2.S, gabrg2.L

GO term: gamma-aminobutyric acid signaling pathway
The series of molecular signals generated by the binding of gamma-aminobutyric acid (GABA, 4-aminobutyrate), an amino acid which acts as a neurotransmitter in some organisms, to its receptor on the surface of a target cell.
Identifier: GO:0007214
Synonyms: 4-aminobutanoate signaling pathway; 4-aminobutanoate signalling pathway; 4-aminobutyrate signaling pathway; 4-aminobutyrate signalling pathway; GABA signaling pathway; GABA signalling pathway
Parent terms: is a cell-cell signaling
